Organism: Rattus norvegicus
Source: miRDB v6.0
Method: targets predicted by MirTarget, scored from 50 to 100; a score above 80 is most likely real

Predicted targets, score 80 to 90 (19):
- Ccdc175 (coiled-coil domain containing 175)
- Cdk13 (cyclin-dependent kinase 13)
- Chchd3 (coiled-coil-helix-coiled-coil-helix domain containing 3)
- Cthrc1 (collagen triple helix repeat containing 1)
- Elavl4 (ELAV like RNA binding protein 4)
- Frk (fyn-related Src family tyrosine kinase)
- Fst (follistatin)
- H2az1 (H2A.Z variant histone 1)
- Hic1 (HIC ZBTB transcriptional repressor 1)
- Ift70a1 (intraflagellar transport 70A1)
- Kcnma1 (potassium calcium-activated channel subfamily M alpha 1)
- Melk (maternal embryonic leucine zipper kinase)
- Myl12b (myosin light chain 12B)
- Pcdh18 (protocadherin 18)
- Pkd2 (polycystin 2, transient receptor potential cation channel)
- Prim1 (DNA primase subunit 1)
- Snx7 (sorting nexin 7)
- Tmem140 (transmembrane protein 140)
- Usb1 (U6 snRNA biogenesis phosphodiesterase 1)

Predicted targets, score 90 to 100 (3):
- Afg3l2 (AFG3 like matrix AAA peptidase subunit 2)
- Srd5a2 (steroid 5 alpha-reductase 2)
- Tecta (tectorin alpha)

microRNA: rno-miR-380-5p
